hyperkeratosis
Mus musculus (genes given as human orthologs), Harmonizome dataset MPO Gene-Phenotype Associations

Hyperkeratosis is thickening of the outer layer of the skin, the stratum corneum, which is composed of large, polyhedral, plate-like envelopes filled with keratin which are the dead cells that have migrated up from the stratum granulosum. (Human Phenotype Ontology, HP_0000962)

Link: http://www.informatics.jax.org/searches/Phat.cgi?id=MP:0001242
Set type: phenotype
Association: gene-phenotype associations from phenotyping studies of knockout mice
Measurement: association by various assays depending on phenotype

Genes (70):
ABCA12, ABHD5, ALOXE3, ASS1, ATP2A2, B4GALT1, CBS, CDC42, CDSN, CERS3, CHUK, CLDN1, CST6, CTSV, CYP7A1, DGAT2, DSC1, DSG4, EBP, ERCC2, FLG, FOXP3, FST, GBA1, GJB6,
GRHL1, HELLS, HR, IKBKG, IL1RN, IL36RN, ITGB2, ITPA, JAG2, KEAP1, KLF4, KRT1, KRT10, KRT16, KRT76, KRT9, LAMC2, LBR, LMNA, LRIG1, MTA2, NEU1, NFKBIA, NFKBIZ, NSDHL,
PKP3, POU3F2, PPP1R13L, PSTPIP2, PTHLH, RELB, RIPK4, SAV1, SCD, SCG5, SHARPIN, SLC27A4, SPINK5, ST14, TBK1, TGM1, TMEM79, TTC7A, TWIST2, ZDHHC13
